Curated Gene Ontology annotations of one organism
Evidence codes: ISS sequence or structural similarity

host cell cytoplasm (cellular component, GO:0030430)
- E4 (Protein E4): located in, ISS

host cell nucleus (cellular component, GO:0042025)
- P0DKA8 (Protein E8^E2C): located in, ISS
- E4: located in, ISS

Organism: human papillomavirus 57
